# Human mastadenovirus D encapsidation protein IVa2 (gene: IVa2)

Organism: Homo sapiens
Source: Enrichr library Virus-Host PPI P-HIPSTer 2020
Set type: human proteins that interact, or are predicted to interact, with a virus or viral protein
Resource: http://phipster.org/

Genes (42):
- ABCC12 (ATP binding cassette subfamily C member 12)
- GRB2 (growth factor receptor bound protein 2)
- ATM (ATM serine/threonine kinase)
- SRC (SRC proto-oncogene, non-receptor tyrosine kinase)
- DHX15 (DEAH-box helicase 15)
- VCP (valosin containing protein)
- CDK2 (cyclin dependent kinase 2)
- ABCA7 (ATP binding cassette subfamily A member 7)
- TRIB3 (tribbles pseudokinase 3)
- ABCC6 (ATP binding cassette subfamily C member 6)
- UBD (ubiquitin like modifier D)
- ABCC9 (ATP binding cassette subfamily C member 9)
- MSN (moesin)
- ABCC1 (ATP binding cassette subfamily C member 1 (ABCC1 blood group))
- ELAVL1 (ELAV like RNA binding protein 1)
- TAP1 (transporter 1, ATP binding cassette subfamily B member)
- ABCA9 (ATP binding cassette subfamily A member 9)
- GSK3B (glycogen synthase kinase 3 beta)
- STAT3 (signal transducer and activator of transcription 3)
- STAT1 (signal transducer and activator of transcription 1)
- ABCC3 (ATP binding cassette subfamily C member 3)
- B2M (beta-2-microglobulin)
- FN1 (fibronectin 1)
- BRCA1 (BRCA1 DNA repair associated)
- ABCA6 (ATP binding cassette subfamily A member 6)
- ESR1 (estrogen receptor 1)
- TK1 (thymidine kinase 1)
- CSNK2A1 (casein kinase 2 alpha 1)
- ABCE1 (ATP binding cassette subfamily E member 1)
- ABCG8 (ATP binding cassette subfamily G member 8)
- TERF2 (telomeric repeat binding factor 2)
- ABCA10 (ATP binding cassette subfamily A member 10)
- UBC (ubiquitin C)
- ABCC11 (ATP binding cassette subfamily C member 11)
- ABCC2 (ATP binding cassette subfamily C member 2)
- TAP2 (transporter 2, ATP binding cassette subfamily B member)
- TARS1 (threonyl-tRNA synthetase 1)
- RAD23B (RAD23 nucleotide excision repair protein B)
- SUMO2 (small ubiquitin like modifier 2)
- CFTR (CF transmembrane conductance regulator)
- EZR (ezrin)
- ABCA3 (ATP binding cassette subfamily A member 3)
